Relations of Homo sapiens RBBP8NL in MSigDB transcription factor motif sets, through Pathway Commons

RBBP8NL has its expression controlled by FOXO4; HNF1A; HOXA9; MEIS1.